Organism: Homo sapiens
Source: miEAA, miRPathDB Reactome mature

microRNAs (5):
hsa-miR-200c-5p, hsa-miR-8067, hsa-miR-1180-3p, hsa-miR-550a-3p, hsa-miR-6508-5p

microRNA set: RNA Polymerase II Transcription Initiation
